# organ system cancer (part 2 of 2)

Organism: Homo sapiens
Source: Harmonizome dataset GWASdb SNP-Disease Associations
Set type: disease
Association: gene-disease associations by manual GWAS curation
Measurement: genetic association by data aggregation from genome-wide association and other genetic association studies

A cancer that is classified based on the organ it starts in. (Human Disease Ontology, DOID_0050686)

Genes, continued:
NEK9, EIF4G3, LOC100630923, BTBD8, ATP8A2, SVEP1, RCOR3, RBMS2, KCNK10, ABLIM2, ART3, IVD, CELF4, FAM81A, AKAP3, EMILIN2, LST1, VAMP8, SH3TC1, ITGA4, NUBPL, FSHR, PRDM14, BRCA2, NUSAP1,
KDM3B, MYH11, CREB5, LYRM7, GRIN3A, GIMAP6, ZG16B, ELAPOR1, OLA1, RGL1, PLEC, IRS1, WASL, ASRGL1, AXIN1, PTPDC1, DGKE, TGFBR3, MYO7A, IGSF21, PHF21A, EVL, CCND2, SLC35A3, DGKD,
CSF3R, PUS7L, MAEA, ANXA6, NDC80, NMT1, SPTLC3, STX7, TEAD1, ME2, TMEM232, GIMAP4, CDK5RAP1, DEAF1, FOXP4, LDAH, SRC, LOC145845, ANK1, NUBP2, PAXIP1, TACC2, PPIL3, LY6G6E, SIAH2,
PARP1, LAMC1, STX11, ACSS3, MGME1, CIROZ, DDA1, SESTD1, ZSCAN31, LRRC47, PCSK9, CD68, CEP152, AKT3, SEPHS1, MCMBP, GNAO1, LSM14A, MAS1, ARAP2, TMEM220, DCHS2, CRYM, MROH2B, KLK15,
GREM1, GSR, IL10, BCAS4, MSH4, HECW2, FLVCR1, RPN2, MIB1, ABCC10, HIGD1C, ANO8, TMEM117, CLCA4, PLEKHM3, GPAT3, KYNU, CPLX4, GGNBP2, FOXN3, EPPIN-WFDC6, GIMAP7, PRPF31, RAMP1, DBT,
ACAN, SH3BGR, TMEM167A, NLRC5, IFT57, CARINH, KCTD16, CDC16, WNT16, IQGAP1, NOM1, PEBP4, PKD1L2, NECTIN1, TEKT5, WNT3, NCOA4, GATB, NALF1, FAR2, TJP1, PHF20, CERS6, TESPA1, NUP188,
LINC00254, GNAZ, CDH17, BFSP2, RBM27, PRPSAP2, GMDS, PDE4C, SEL1L3, ITGB1BP1, HARS1, FCGBP, IK, FGF13, TMEM132C, OLFM2, SAXO1, MTMR6, TTC17, HMBOX1, ZNF616, FKBP1A, MRO, GFM2, CCDC80,
MCC, MT1A, HFE, PALLD, RAB3B, PFN4, ADGRD2, WDR59, WNT5B, TSPAN9, RXFP1, PPP1CB, FYB1, KANK1, SCOC, MADD, ZNF57, ITGB3BP, SEMA3F, DLEU2, PML, CLN3, TOR3A, VMP1, GRK3,
GLRX, UBR7, TUBD1, LAPTM5, LTBP1, RPS3, SPTSSB, DACH2, RCL1, ARHGAP22, FKBP15, GTF2IRD1, CTNNBL1, CRTAP, PNP, SUFU, TRIM44, OPCML, IL1RAPL1, TFDP1, RPAP2, HTR7, TRIM10, TRPV3, HSDL2,
SNORD48, SPMIP3, ADGRA2, ECE2, LINC00536, MX1, PPT2, TNIP3, BICD1, CDC42BPB, PALD1, NDRG4, NISCH, KCNA5, LOC100507391, GATA4, NFATC1, C1orf52, MICB, OMA1, ZNF429, KIF17, SPAST, RGS20, IKZF3,
FBXL2, RSRC1, WIPF1, FAHD1, ALAD, TMPRSS11D, CDH22, KPNA1, PARP9, PLCB4, RNF10, LPCAT1, STIMATE-MUSTN1, CDC34, CRYAB, NUP50, GLB1, WFDC9, SRA1, YBX1, FBXO31, ITGB3, CYP19A1, NRXN1, GRIA1,
LRRTM4, TBX3, CEP131, CYP26B1, FURIN, CD34, PLPP4, NCOA1, STAC, DMXL2, CCDC88A, RMST, CSRNP3, SEMA3G, CDCA7, PLVAP, APOL4, RDH10, STK33, ARHGAP40, CRYBG2, ZNF75A, KAT6A, TMCO4, NARS2,
HK2, SLC24A4, IDI2-AS1, RHOJ, KREMEN1, PLCL1, FOXP2, POU5F1, EHD3, ADAMTS6, IGFBPL1, SCN8A, ZNF221, INPP1, MYO9B, KLHL41, ZFAND5, HLA-DMB, HDLBP, PLS1, BOLL, SGF29, TLE4, FASTKD4, PSMG2,
LYPD5, CPZ, PITPNC1, FNDC7, TEX41, COG5, TMEM63B, GCK, C6, FAM167A, TMC2, XPO4, FBXO7, IMMP2L, LOC100507560, BCL9, PLXNC1, DIO1, RET, RELL1, PTGFRN, ARMC3, ST6GAL2, PID1, CSRNP2,
PCDHA4, NECAP1, LOC100130987, SPATA13, CTLA4, LACTB, MAL2, FAM162A, LECT2, KDM4C, DDX4, LSS, LOC100505718, LOC100506498, ALG10, IL23R, ATP2B4, ATG3, NTNG2, PROP1, UPF2, ACKR1, ALDH1A2, RALGAPA2, TNNT3,
MOB3B, CUBN, CACNG2, ZDHHC7, PCDHA7, PCDHGA2, RIPK1, UBE2E1, IL18R1, ZBTB43, SHROOM4, ACOT11, SLAIN1, MED24, TBL2, SRPK2, TRPC4, GDPD5, RGS13, CHRM5, RNF31, LIPC, CNGA3, AK3, FBXL17,
CEP83, CEACAM16, VWF, C12orf56, KIRREL1, KCNQ5, CBLB, CEP63, LOC100130357, SLC17A7, ODF1, LHFPL3, PCDH11X, FOCAD, CRPPA, ABCC8, ERCC2, LCOR, PPP2R5E, HSPA12A, MTX1, SULT1E1, FEN1, ATP8B4, KLF3,
ZCCHC14, ADAMTS12, EFL1, SLC25A13, ZBTB40, SNAP91, TRIM5, VAV2, ITGA11, CACNA2D1, DAPK1, RFX8, PRKACB, STAB2, ALOX5AP, SEZ6L2, SNX17, ELL2, RNASE9, SLC6A6, PRB2, SSBP2, TACR3, ZNRF3, DIP2B,
TRIM46, SULT1A1, ZRANB1, STXBP5, ATF1, TMEM163, ZNF276, LINC00299, DPEP1, POSTN, USP18, PRKCE, STK39, SEC63, ADD2, JAZF1-AS1, SORCS2, GRXCR1, AKAP9, COQ10B, TRAF3IP2-AS1, GTPBP3, NPC1, HLA-F-AS1, LOC729911,
ME3, SMYD1, SMYD2, ZNF670, EVC, SLC22A5, ANXA9, FAXC, POLQ, IGF2BP3, CACNB1, B3GALNT1, LOC286190, WASF2, LOC643623, IQCH, ZNF462, CPNE8, FLJ32955, CTH, COL23A1, GLI3, CCDC40, PLEKHA8, PARVB,
APBB1IP, APBB3, CDK14, FAIM2, AXDND1, VLDLR, PHC1, LOC100132891, MAP2K4, EML1, RFTN2, PCDHGA1, SPNS1, FHOD3, MIR205HG, LOC63930, TRIM6, LMOD1, SKI, POU6F2, MXI1, ADAMTS16, TPH2, DYNC1H1, CNTNAP5,
DCBLD1, MCF2L, ANGPT1, RTCB, WDR64, APOBEC3H, MDC1, DDX1, TLE2, CDH2, LOC646762, ADH1A, THOC5, CLYBL, PDCD6, TRPM3, DDX47, PCDHA6, HTR4, PCDHA1, CYP2B6, SNRPA, INVS, CCDC178, ILF2,
ABI3, TMTC2, RMDN2, JAKMIP1, TOPAZ1, CACNA2D4, RNF149, LOC100505940, CDK18, PHF2P1, BHLHE40, LBR, AOPEP, PPARGC1B, EIF2B4, SYNJ2, ZNF280B, ANXA13, REC114, FAM186A, SPARCL1, HSP90AA1, BCAT1, CALCOCO2, LOC100507424,
SEC16B, ZNF254, FKBP11, CHD6, ADRA1D, HAO1, KAZN, IL31RA, DMC1, DNAH7, ERVV-2, SDCCAG8, PDSS2, CYFIP2, SPATA16, EPHA10, SLC45A1, ACO1, CYP2A6, MRPS21, TMEM182, PRSS55, HECW1, SLC8A3, SGIP1,
CENPF, LBP, NSMAF, LIPG, PIK3AP1, CELA2A, CNTN1, ARMC9, CEP85L, KIF13A, ARHGEF10L, CFAP58, LINC00303, FAM124A, CTNNAL1, ZHX3, ABCA12, ENPEP, ABHD6, ECPAS, LPIN2, ANKS1A, GPC5, EFCAB6, CDON,
ZNF93, GRM3, DOCK4, CNN1, RNF44, OSBPL6, SLC25A48, CABLES1, MPRIP, BIK, KAT6B, LOC100132735, TRPC5, CNNM3, LOC100506172, EYA2, TFDP2, CYP4F8, ELP1, TMEM44, RUFY4, GTPBP1, PLEKHA7, FYCO1, BCAR1,
ZKSCAN1, PDE1B, PCDHA2, SMTN, OSMR, PHACTR2, CAMKK1, SYT9, ACTN1, NCOA2, ABCB9, DNAH10, TAF3, CAST, PRPF18, PTGER3, TNKS, NKX2-1, DNAL4, LAMA1, DLST, CEP170B, BEND7, PRAG1, GNAI2,
CCDC3, SPATA22, NWD2, ADAM12, TBC1D14, IGFBP7, STARD13, HUNK, CYP4B1, SYNGR1, TASOR2, MON2, TTLL2, DCP1B, LOC100132731, LOC643962, HRH1, TENT2, DNASE2B, TEK, GPSM3, PROX2, CAMK4, HNF1A, BCR,
HLA-DQA2, VPS13C, C8orf34, EMC9, PNOC, NALCN, PTGFR, NDUFA3, PLCH1, PRICKLE2, SEPTIN9, BORCS8-MEF2B, PTPRR, SLC35D2, MEGF10, ABTB2, CYP2B7P, LRIG1, LTA4H, KLRG1, JPH3, PUS10, SVBP, TOP1, FER1L5,
XDH, CYRIB, C6orf47, BANK1, CXCR2, PDE10A, CD86, RDH12, HIKESHI, VCAN, RLF, DNM3, C5, DLGAP2, MORC3, TTC41P, ADH6, SH3PXD2B, CD163L1, ACP3, ERO1B, DIAPH3, CCDC117, ARAP3, PRMT8,
SF3B1, GNG12, NCR3, CPED1, DENND11, TTC23, COTL1, TUT4, PRDM5, RAD1, FAM53A, POFUT3, GIMAP8, RAB17, SMTNL2, HSP90B1, ATG14, MPP7, TSC22D2, USP34, CACNB2, BAIAP2, DPP8, STIM2, DDX39B,
DOCK8, LINC00330, SLC39A10, SAFB2, SUN2, KLHL29, NR3C2, ZNF18, NEDD4L, SNAP47, CTU2, LOC100507462, RAP1GAP, TAB2, CHODL, JMJD4, NR2C2, FAM227B, VIPR2, UBAC2, ANGPT4, HPSE2, KCNE1, TBL1XR1, SLC71A1,
CWC15, BIN2, TDRD9, SHISAL2A, LOC441601, DRD1, EDAR, LMO7, RPS7P5, SLC13A5, TRMT13, STN1, SYNJ2BP, MYH9, NPR2, SPHKAP, SLC2A7, LOC100130458, SLC17A1, MME, PRKAG2, DAB2IP, CELA1, SRD5A2, DYNC2H1,
HLA-B, ENAM, TMEFF2, TMEM106B, EEPD1, PRDM10, CAGE1, FLT3, BTRC, TOX2, IRF2BP2, SASS6, SCG3, TMCO6, PC, RPRD2, PRC1, ANKRD12, NLRP9, EHMT2, JAML, CDC42BPG, NCKAP1L, RHOBTB3, MSC,
ERLEC1, SUN5, PTK2B, GATA2, CXCL13, KIF1A, TSHZ2, CAPN12, TCEA3, EFCAB8, SUGCT, CMKLR2, PCDH17, GNA14, PNLIP, DNAH9, NIBAN1, MACO1, LOC100506985, SLC22A4, IMPG2, BCL11B, HLA-F, DAZAP1, GALNT12,
REXO4, E2F1, UBE2E2, RERE, SORBS2, MFHAS1, GLCCI1, HMCN2, FAM149A, ERO1A, GLDN, SYNDIG1, LILRA4, JADE2, FGGY, NIM1K, TOM1, SIM1, TIE1, SEMA6D, MGST2, AHSA2P, NUCB2, CLCC1, MMS19,
PLA2G4D, NREP, LRRC41, NRSN1, SLC13A1, LRPPRC, DYSF, ULK2, BICC1, ARHGAP8, GDF3, PACRG, ATP6V0A4, SETBP1, AHI1, TAF9, RNLS, CNBD1, LOC644662, MRPL54, CIDEA, ELAVL2, LOC285692, FSTL5, LIFR,
FSTL4, ZEB1, EML2, SH3YL1, LOC283194, CA9, PRLR, GABRB3, OR2M7, EIF3K, EPHB2, ABCC13, ZNF229, HEMK2, SLC67A1-AS, MAMDC2, SLC8B1, LIG1, LOC285768, LBH, PPFIBP2, CSMD2, L3MBTL4, ERG, DDAH1,
IP6K2, TMEM258, AVEN, MED13L, AGPAT3, HTT, KCNJ4, PDZRN4, SNTG2, MMAB, THTPA, SLC17A2, SFTPB, MS4A2, CEP112, CNMD, LOC339166, ACSBG1, NEIL2, GRAMD1C, AHCTF1, RCAN2, LOC440600, UBE3B, ELF3,
SFMBT2, HCG27, OR8A1, AJAP1, KIAA1549L, TNFSF10, KCNK2, TBC1D8, SLC38A4, KMT2E, PPARGC1A, HNF4G, BAZ1A, TTLL6, PLEKHH2, LRP1, LOC100505776, SORBS3, MCHR2, BSN, KCNH1, REM1, EFR3A, SFTA3, DIS3L2,
GSG1, PTPN13, KIAA1958, HERC6, TAF1A, CAB39L, PADI2, SCARA3, TTC4, PMS1, ARK2C, MIR3135B, CHCHD3, CAPN13, SRBD1, LPXN, PLSCR3, PCDHA9, RASGRP3, LINC00473, UBOX5, SERINC5, MSRA, SCAF11, SPP2,
TGFB2, CLEC4M, KCNH8, SECISBP2L, PLCL2, MVK, ATP2B2, ZKSCAN2, ZNF287, FNBP1L, SLX4IP, C2orf66, PGAP1, OSBPL8, LRBA, ZHX2, PLB1, PDGFB, ROBO4, KIFC3, AIMP2, LPAR1, GPR17, TTN, SEMA4B,
MTR, ZFHX3, TG, MPEG1, PRUNE2, NOX4, SLC1A2, GAN, CARD9, AFDN, NDFIP1, TMEM132B, ABCA13, LTA, RAC2, PTCHD3, IFI27L1, LAMA4, LACTB2, ZNF831, XRN1, RPH3AL, GSTO1, XPO1, CHRM3,
ZNRF1, TMEM213, KL, CLEC16A, RBM47, CAMK1D, TRIM22, CDH10, BASP1, SMU1, ANO10, ABCG1, C19orf44, NTSR1, KIF2B, ATP13A4, PTCD3, GPSM2, UHRF1, ROS1, PRMT3, BORCS8, RAD23B, AXIN2, LOC100506023,
RRN3P2, FREM1, AGMO, MFAP2, USP43, UPK1B, MMP14, TMEM175, UBE2G1, PGCKA1, FCHSD1, DENND1B, TTC1, HMGXB4, HDAC9, ZNF695, BORCS6, BAZ2B, CALHM5, ACER1, FKBP14, SEC31B, POGLUT2, SLC67A1, RAB30,
MYPN, GSG1L, TFPT, MAB21L4, TMPRSS4, IL18, LMNB2, HDX, ZBTB10, TACR1, NDUFA11, FXYD6, SCARB2, ZC3HC1, KLHL31, KDM4B, TMTC1, TCP11, LY6K, TNFSF13B, MPPED1, CCDC134, STON1, LOC729506, SERPINA5,
FGD4, CSGALNACT1, POU6F1, NETO1, ZRANB2-DT, DZANK1, LMNA, SH2D7, SPACA1, SPATA6L, BLOC1S5-TXNDC5, SEPTIN4, OSBPL10, CLCN3, FGF1, HNRNPM, WSCD1, CETN4P, EPHA6, CGNL1, CACNA1S, ARFIP1, C3, MYO3A, RFTN1,
LRCH1, ALOXE3, PTPRVP, RPS9, ABCB5, LCN10, CALHM4, CYP4F12, ITSN1, ERI1, SAA2, CLNK, F2RL2, DSG3, ADCYAP1, LSAMP, IQSEC1, SAXO6, SLC22A1, TXNDC8, PMM1, DESI1, OXCT1, AHDC1, PRKCH,
UFM1, IFT81, PAGR1, ATP2A2, PRDM6, MAP3K20, WRN, RAB32, HSD11B1, SIGLEC15, RFX2, CCDC6, SLC10A2, PCSK2, PLBD1, LGMN, ADGRD1, DEMA1, GCNT1, CNN3, CD44, RNF217-AS1, ONECUT1, MYH14, PRRX2,
TIMP2, RIMS3, NEDD9, STYK1, VGLL4, BABAM2, SH3BP5, DCN, CPNE4, AARD, CBFA2T3, BICDL1, TTC7B, LAMC3, STK10, PCAT1, HSD17B7, SCN5A, GARNL3, DCLK2, ELP2, CGN, SLC34A2, PHF24, TJP2,
TAS2R38, DPY19L2P2, ABL2, EPHX1, FRMPD4, CUX1, CPNE2, PMEPA1, SCRN1, LRRC20, GBP3, LAIR2, C1orf198, CPPED1, NDE1, AAK1, HVCN1, NOSTRIN, SLC25A31, SELENOO, FAM114A1, ADAM23, SPPL2A, FOXI1, PSMC6,
PRKRIP1, GCSAM, MTMR4, LOC100505938, B3GAT1-DT, PRIMPOL, DNAJB14, SERGEF, STK17A, PLA2R1, LOC157273, STXBP6, SYT1, LARS1, ASPH, ITLN2, IGSF11, PRPS2, SLFNL1, RNF141, IL6R, NRDE2, ACSM1, IZUMO1, LINS1,
GTF2A1L, SEC14L3, PDGFD, DYNLL2, IL1RAPL2, NFATC2, ACSM4, ZFYVE28, GRIA3, UBE2S, CCDC171, PTAR1, PCCA, STK32C, SPRED1, ZBTB11, GPR68, ARHGAP25, RALGDS, HHAT, BMP6, TRIM36, SCMH1, ACOT2, LRP8,
GOLT1B, TAFA2, PART1, MYCL, SMIM23, DDX10, MYO1F, PCNT, SPATA17, ADAMTS20, UROC1, TENM4, SLC22A16, DRC1, CORO2B, YIPF4, DARS1, EXOSC9, TRIM77, GRK5, PDE2A, E2F5, CREG1, CCDC148, TBX19,
RBMX, BCL3, HMG20A, MGAM, CDHR3, GALNT5, PHLDB2, LOC100506393, VWC2L, IFNAR2, NDUFA10, WNK2, HYAL4, MALT1, MBD5, SH3GL3, LRRCC1, PKIB, MMP11, QTGAL, HPCAL1, TAX1BP3, PRMT7, MICU3, LOC100506944,
ZNF2, PRDX6, LRRC28, SLC45A4, MTCL1, SMAGP, RPS24, ZNF775, CNOT3, CRB1, PKP1, RNF150, TPTE, LAMB4, TRDN, KLF7, ADSL, CDK5RAP2, CCDC102B, NFATC3, DPYD, DPYS, CNDP1, TIMMDC1, LOC100506272,
RPSAP52, C15orf32, ARHGAP18, SRGAP3, MED12L, TGFBR1, FBXW11, LINC01121, ACO2, SCN9A, MRPS14, POP4, ANTXRL, PLXNA4, HSPA4L, AKAP1, STON1-GTF2A1L, CAP2, CA12, MEIS2, ETS1, TAF13, RSPH4A, GRB2, BAG3,
TTC39B, AFF3, SPAM1, DNAJC18, CNTF, FGF5, LRP2, OTX2-AS1, PANX2, LRP12, CHRDL1, NSL1, MT1H, EREG, TMA16, TTC12, CLN8, LOC285627, HEATR1, LMBR1, ATP13A2, SPIN1, COPS9, ENPP1, CDIN1,
GPN1, ZRANB2-AS1, NUMB, LIN7C, TSPAN33, COL4A4, HLCS, BARX2, ZNF726, RAB35, DTNA, TMOD1, LINC01630, GAS2, PADI4, LOC100507661, TKTL1, NEK1, SERPINB5, HNRNPH2, SP140L, CHRNA7, RIMKLA, FANCL, ABCA1,
CS, CEP120, TNS3, SLC15A5, MN1, HSF5, NSMCE2, DSEL, PFDN4, SMARCA2, BOK-AS1, PPP1R14C, SPPL2B, KIN, OLFML2B, CDX1, TCF7L1, PMS2, PLA2G4F, SFXN1, DGLUCY, LY86, CHDH, OSTM1-AS1, MGLL,
GPAT4, B3GAT1, FGF7, KANK2, SND1, RBBP5, SVIL, RAD50, RALGPS2, FGF14, CHERP, RSBN1L, ISX, ANXA11, RETREG1, PEX1, LOC643542, ITIH2, POLR3A, TRIM37, EYA1, INPP4B, ZNF514, EDA, SETD7,
COX17, SPATA24, RNF103-CHMP3, NFASC, LRRC3B, CMIP, CDH9, GUCY1A1, NFYC, CTPS1, GABRB2, PLA2G4E, R3HDM1, KERA, CCL25, PAPPA2, LINC02389, PNPLA1, CTRB1, LOC100506497, MLLT3, CPA6, ITGBL1, GLRA3, CECR2

Link: http://jjwanglab.org/gwasdb/gwasdb2/gwasdb2/go_trait/DOID:0050686
